Organism: Homo sapiens
Source: Enrichr library Reactome 2022
Set type: genes taking part in a curated pathway
Resource: https://reactome.org/download-data

Genes (9):
SRC, YWHAZ, VWF, PIK3R1, RNASE3, GP9, GP1BA, FLNA, GP5

Gene list: GP1b-IX-V Activation Signaling R-HSA-430116
